Organism: Drosophila melanogaster
Source: Gene Ontology annotations
Aspect: biological process
Evidence codes: IBA biological aspect of ancestor

Genes annotated directly: involved in, IBA (4):
- CG32086 (uncharacterized protein)
- CG33489 (uncharacterized protein)
- CG33490 (uncharacterized protein)
- homer (homer)

GO term: regulation of store-operated calcium entry
Any process that modulates the frequency, rate or extent of store-operated calcium entry.
Identifier: GO:2001256
Synonyms: regulation of capacitative calcium entry; regulation of SOCE; regulation of store-operated calcium import
Parent terms: is a regulation of calcium ion transport
Regulates: regulates store-operated calcium entry
